Organism: Homo sapiens
Source: miEAA, GO Annotations indirect mature

microRNAs (944):
hsa-miR-6853-5p, hsa-miR-4751, hsa-miR-182-5p, hsa-miR-5581-5p, hsa-miR-6791-5p, hsa-miR-3153, hsa-miR-376b-3p, hsa-miR-510-3p, hsa-miR-6798-5p, hsa-miR-373-5p, hsa-miR-204-5p, hsa-miR-548e-5p, hsa-miR-221-3p, hsa-miR-548aw, hsa-miR-519e-3p, hsa-miR-4640-5p, hsa-miR-1205, hsa-miR-5697, hsa-miR-126-5p, hsa-miR-495-3p, hsa-miR-31-5p, hsa-miR-3655, hsa-miR-6884-5p, hsa-miR-6776-5p, hsa-miR-216b-5p,
hsa-miR-3666, hsa-miR-1913, hsa-miR-6853-3p, hsa-miR-548ah-5p, hsa-miR-1269b, hsa-miR-1-3p, hsa-miR-378j, hsa-miR-6861-3p, hsa-miR-6847-5p, hsa-miR-30e-5p, hsa-miR-199a-3p, hsa-miR-6807-5p, hsa-miR-4644, hsa-miR-545-3p, hsa-miR-362-3p, hsa-miR-663a, hsa-miR-638, hsa-miR-208a-5p, hsa-miR-384, hsa-miR-3202, hsa-miR-6894-5p, hsa-miR-202-3p, hsa-miR-509-3-5p, hsa-miR-5197-5p, hsa-miR-337-3p,
hsa-miR-4713-5p, hsa-miR-124-3p, hsa-miR-5691, hsa-miR-4273, hsa-miR-6072, hsa-miR-7843-3p, hsa-miR-5685, hsa-miR-2681-3p, hsa-miR-6875-5p, hsa-miR-5007-3p, hsa-miR-449b-3p, hsa-miR-34a-5p, hsa-miR-4723-3p, hsa-miR-557, hsa-miR-6760-5p, hsa-miR-3686, hsa-miR-4761-3p, hsa-miR-371a-3p, hsa-miR-518a-5p, hsa-miR-4722-5p, hsa-miR-378a-5p, hsa-miR-573, hsa-miR-498-5p, hsa-miR-6791-3p, hsa-miR-7156-5p,
hsa-miR-3120-5p, hsa-miR-4699-5p, hsa-miR-4427, hsa-miR-593-3p, hsa-miR-590-3p, hsa-miR-15b-5p, hsa-miR-3187-5p, hsa-miR-4747-5p, hsa-miR-873-3p, hsa-miR-1285-3p, hsa-miR-4797-5p, hsa-miR-1228-3p, hsa-miR-27b-5p, hsa-miR-4772-3p, hsa-miR-214-3p, hsa-miR-6856-5p, hsa-miR-6750-3p, hsa-miR-4703-3p, hsa-miR-1244, hsa-miR-3150a-3p, hsa-miR-4739, hsa-miR-5008-3p, hsa-miR-222-5p, hsa-miR-1268a, hsa-miR-1184,
hsa-miR-4677-3p, hsa-miR-509-5p, hsa-miR-6830-5p, hsa-miR-451a, hsa-miR-26b-5p, hsa-miR-548ac, hsa-miR-578, hsa-miR-4762-3p, hsa-miR-367-5p, hsa-miR-548z, hsa-miR-372-5p, hsa-miR-6733-5p, hsa-miR-6881-3p, hsa-miR-4647, hsa-miR-1-5p, hsa-miR-3934-5p, hsa-miR-2116-3p, hsa-miR-424-5p, hsa-miR-887-5p, hsa-miR-30b-5p, hsa-miR-644a, hsa-miR-466, hsa-miR-6873-3p, hsa-miR-3165, hsa-miR-1321,
hsa-miR-4261, hsa-miR-6830-3p, hsa-miR-520d-3p, hsa-miR-4775, hsa-miR-483-3p, hsa-miR-619-5p, hsa-miR-4253, hsa-miR-4741, hsa-miR-1234-3p, hsa-miR-5694, hsa-miR-1284, hsa-miR-205-5p, hsa-miR-181c-3p, hsa-miR-1293, hsa-miR-7109-5p, hsa-miR-152-3p, hsa-miR-6805-3p, hsa-miR-25-3p, hsa-miR-503-5p, hsa-miR-149-3p, hsa-miR-4434, hsa-miR-23b-3p, hsa-miR-559, hsa-miR-4663, hsa-miR-363-3p,
hsa-miR-181d-5p, hsa-miR-519c-3p, hsa-miR-4520-2-3p, hsa-miR-4635, hsa-miR-3122, hsa-miR-4287, hsa-miR-3605-5p, hsa-miR-6769b-3p, hsa-miR-640, hsa-miR-18b-3p, hsa-miR-5580-3p, hsa-miR-6504-3p, hsa-miR-6889-3p, hsa-miR-3664-5p, hsa-miR-513c-5p, hsa-miR-6790-3p, hsa-miR-1199-3p, hsa-miR-548ar-5p, hsa-miR-624-5p, hsa-miR-7110-3p, hsa-miR-4685-5p, hsa-miR-96-5p, hsa-miR-6836-3p, hsa-miR-4464, hsa-let-7b-5p,
hsa-miR-670-3p, hsa-miR-585-3p, hsa-miR-3158-5p, hsa-miR-548ad-5p, hsa-miR-664b-3p, hsa-miR-186-5p, hsa-miR-6825-5p, hsa-miR-8085, hsa-miR-374b-5p, hsa-miR-6780a-3p, hsa-miR-4795-5p, hsa-miR-27b-3p, hsa-miR-4762-5p, hsa-miR-2467-3p, hsa-miR-6870-5p, hsa-miR-4309, hsa-miR-502-5p, hsa-miR-6085, hsa-miR-143-3p, hsa-miR-155-3p, hsa-miR-7151-3p, hsa-miR-6739-5p, hsa-miR-4469, hsa-miR-4701-5p, hsa-miR-3928-5p,
hsa-miR-3688-5p, hsa-miR-28-5p, hsa-miR-7973, hsa-miR-515-5p, hsa-miR-4533, hsa-miR-185-5p, hsa-miR-6868-3p, hsa-miR-6869-5p, hsa-miR-6754-5p, hsa-miR-766-5p, hsa-miR-140-5p, hsa-miR-5010-3p, hsa-miR-6773-3p, hsa-miR-4481, hsa-miR-558, hsa-miR-548ae-5p, hsa-miR-18a-3p, hsa-miR-612, hsa-let-7i-5p, hsa-miR-520a-5p, hsa-miR-519d-5p, hsa-miR-1238-3p, hsa-miR-6829-3p, hsa-miR-8485, hsa-miR-4691-3p,
hsa-miR-93-5p, hsa-miR-4522, hsa-miR-150-3p, hsa-miR-181a-2-3p, hsa-miR-1273h-3p, hsa-miR-3158-3p, hsa-miR-562, hsa-miR-4310, hsa-miR-548aq-5p, hsa-miR-6792-3p, hsa-miR-6757-3p, hsa-miR-142-5p, hsa-miR-3529-3p, hsa-miR-3183, hsa-miR-3129-5p, hsa-miR-3156-3p, hsa-miR-4668-5p, hsa-miR-5582-3p, hsa-miR-4418, hsa-miR-6513-5p, hsa-miR-183-5p, hsa-miR-4774-3p, hsa-miR-6802-3p, hsa-miR-3935, hsa-miR-6803-5p,
hsa-miR-4682, hsa-miR-4695-3p, hsa-miR-6870-3p, hsa-miR-520c-3p, hsa-miR-4291, hsa-miR-6506-5p, hsa-miR-5589-3p, hsa-miR-1289, hsa-miR-548as-5p, hsa-miR-363-5p, hsa-miR-4756-3p, hsa-miR-5698, hsa-miR-544b, hsa-miR-7-1-3p, hsa-miR-5692b, hsa-miR-4633-5p, hsa-miR-4677-5p, hsa-miR-6507-3p, hsa-miR-548au-5p, hsa-miR-6858-5p, hsa-miR-4743-3p, hsa-miR-16-5p, hsa-miR-1271-5p, hsa-miR-4284, hsa-miR-4534,
hsa-miR-195-3p, hsa-miR-4295, hsa-miR-520h, hsa-miR-520a-3p, hsa-miR-564, hsa-miR-2110, hsa-miR-548ao-3p, hsa-miR-30c-5p, hsa-miR-4659b-3p, hsa-miR-6760-3p, hsa-miR-197-3p, hsa-miR-7106-5p, hsa-miR-622, hsa-miR-33a-5p, hsa-miR-1206, hsa-miR-4271, hsa-miR-21-5p, hsa-miR-520g-3p, hsa-miR-6879-3p, hsa-miR-532-5p, hsa-miR-4711-3p, hsa-miR-548o-5p, hsa-miR-6794-3p, hsa-miR-3671, hsa-miR-744-5p,
hsa-miR-4472, hsa-miR-4723-5p, hsa-miR-4757-5p, hsa-miR-493-5p, hsa-let-7g-5p, hsa-miR-335-5p, hsa-miR-3194-5p, hsa-miR-199b-3p, hsa-miR-6512-3p, hsa-miR-6741-3p, hsa-miR-3135b, hsa-miR-579-3p, hsa-miR-15a-5p, hsa-miR-548y, hsa-miR-4778-3p, hsa-miR-3913-5p, hsa-miR-6759-3p, hsa-miR-3140-5p, hsa-miR-6749-3p, hsa-miR-7157-5p, hsa-miR-335-3p, hsa-miR-1237-3p, hsa-miR-6779-3p, hsa-miR-891a-3p, hsa-miR-513a-5p,
hsa-miR-215-3p, hsa-miR-708-5p, hsa-miR-4306, hsa-miR-26a-5p, hsa-miR-4685-3p, hsa-miR-4525, hsa-miR-6715b-5p, hsa-miR-3133, hsa-miR-5695, hsa-miR-206, hsa-miR-6864-3p, hsa-miR-6883-5p, hsa-miR-892c-5p, hsa-miR-5001-3p, hsa-miR-4756-5p, hsa-miR-4798-3p, hsa-miR-10a-5p, hsa-miR-5696, hsa-miR-4446-3p, hsa-miR-5087, hsa-miR-584-5p, hsa-miR-542-3p, hsa-miR-4715-3p, hsa-miR-527, hsa-let-7a-5p,
hsa-miR-7113-3p, hsa-miR-661, hsa-miR-548ab, hsa-miR-2276-3p, hsa-miR-6751-3p, hsa-miR-127-5p, hsa-let-7f-5p, hsa-miR-4643, hsa-miR-939-3p, hsa-miR-20a-5p, hsa-miR-506-5p, hsa-miR-153-5p, hsa-miR-4768-5p, hsa-miR-4524b-3p, hsa-miR-3927-5p, hsa-miR-6804-5p, hsa-miR-4537, hsa-miR-3198, hsa-miR-3614-3p, hsa-miR-548d-5p, hsa-miR-616-5p, hsa-miR-6756-5p, hsa-miR-4731-5p, hsa-miR-4269, hsa-miR-3685,
hsa-miR-4719, hsa-miR-5196-5p, hsa-miR-600, hsa-miR-4764-5p, hsa-miR-512-3p, hsa-miR-5003-5p, hsa-miR-4426, hsa-miR-198, hsa-miR-6867-3p, hsa-miR-2277-3p, hsa-miR-490-5p, hsa-miR-6731-5p, hsa-miR-6737-3p, hsa-miR-1249-5p, hsa-miR-548i, hsa-miR-660-3p, hsa-miR-92a-2-5p, hsa-miR-301b-3p, hsa-miR-19b-3p, hsa-miR-4708-5p, hsa-miR-296-3p, hsa-miR-525-5p, hsa-miR-218-1-3p, hsa-miR-4529-3p, hsa-miR-3177-3p,
hsa-miR-33b-3p, hsa-miR-371b-5p, hsa-miR-5703, hsa-miR-548p, hsa-miR-520e-3p, hsa-miR-7157-3p, hsa-miR-3152-5p, hsa-miR-6074, hsa-miR-1199-5p, hsa-miR-6734-3p, hsa-miR-548ap-5p, hsa-miR-3137, hsa-miR-889-3p, hsa-miR-1279, hsa-miR-6887-5p, hsa-miR-24-3p, hsa-miR-141-3p, hsa-miR-196a-3p, hsa-miR-499b-3p, hsa-miR-4279, hsa-let-7e-5p, hsa-miR-4511, hsa-miR-548h-3p, hsa-miR-4423-5p, hsa-miR-875-3p,
hsa-miR-3192-5p, hsa-miR-4726-5p, hsa-miR-1275, hsa-miR-6751-5p, hsa-miR-450b-5p, hsa-miR-1207-3p, hsa-miR-5010-5p, hsa-miR-92a-1-5p, hsa-miR-4707-3p, hsa-miR-4666b, hsa-miR-200c-5p, hsa-miR-6165, hsa-miR-6862-5p, hsa-miR-1255b-5p, hsa-miR-4790-5p, hsa-miR-3927-3p, hsa-miR-490-3p, hsa-miR-125a-5p, hsa-miR-4690-3p, hsa-miR-4324, hsa-miR-7110-5p, hsa-miR-4693-3p, hsa-miR-526b-3p, hsa-miR-6736-5p, hsa-miR-616-3p,
hsa-miR-6715a-3p, hsa-miR-17-5p, hsa-miR-125a-3p, hsa-miR-129-5p, hsa-miR-128-3p, hsa-miR-193a-3p, hsa-miR-6809-3p, hsa-miR-1296-5p, hsa-miR-625-5p, hsa-miR-4420, hsa-miR-7113-5p, hsa-miR-4691-5p, hsa-miR-3680-3p, hsa-miR-585-5p, hsa-miR-107, hsa-miR-21-3p, hsa-miR-130a-3p, hsa-miR-7977, hsa-miR-6845-3p, hsa-miR-301a-3p, hsa-miR-8082, hsa-miR-4441, hsa-miR-181b-5p, hsa-miR-6842-5p, hsa-miR-185-3p,
hsa-miR-130b-5p, hsa-miR-7159-5p, hsa-miR-32-5p, hsa-miR-7109-3p, hsa-miR-708-3p, hsa-miR-4798-5p, hsa-miR-5692c, hsa-miR-3689a-3p, hsa-miR-548au-3p, hsa-miR-574-5p, hsa-miR-646, hsa-miR-4430, hsa-miR-200a-3p, hsa-miR-196b-5p, hsa-miR-582-3p, hsa-miR-4514, hsa-miR-137-3p, hsa-miR-3127-3p, hsa-miR-1245a, hsa-miR-6846-3p, hsa-miR-34c-5p, hsa-miR-548av-5p, hsa-miR-7159-3p, hsa-miR-548c-3p, hsa-miR-654-5p,
hsa-miR-532-3p, hsa-miR-548ak, hsa-miR-4784, hsa-miR-302d-3p, hsa-miR-93-3p, hsa-miR-6794-5p, hsa-miR-514b-5p, hsa-miR-6808-3p, hsa-miR-503-3p, hsa-miR-8077, hsa-miR-4482-3p, hsa-miR-302a-5p, hsa-miR-6752-5p, hsa-miR-5093, hsa-miR-214-5p, hsa-miR-668-3p, hsa-miR-5009-5p, hsa-miR-550a-3p, hsa-miR-101-3p, hsa-miR-181b-3p, hsa-miR-8058, hsa-miR-3929, hsa-miR-6811-3p, hsa-miR-3157-3p, hsa-miR-106a-5p,
hsa-miR-769-5p, hsa-miR-6823-5p, hsa-miR-520b-3p, hsa-miR-744-3p, hsa-miR-450a-2-3p, hsa-miR-193b-3p, hsa-miR-449a, hsa-miR-4735-5p, hsa-miR-4748, hsa-miR-6832-5p, hsa-miR-4701-3p, hsa-miR-4753-3p, hsa-miR-383-3p, hsa-miR-7845-5p, hsa-miR-3064-3p, hsa-miR-548bb-5p, hsa-miR-7-5p, hsa-miR-6892-3p, hsa-miR-3652, hsa-miR-6820-3p, hsa-miR-7111-5p, hsa-miR-1265, hsa-miR-6088, hsa-miR-6813-5p, hsa-miR-4524b-5p,
hsa-miR-143-5p, hsa-miR-6810-5p, hsa-miR-4749-3p, hsa-miR-6720-5p, hsa-miR-4670-3p, hsa-miR-4725-3p, hsa-let-7d-5p, hsa-miR-6833-3p, hsa-miR-3689b-3p, hsa-miR-548b-3p, hsa-miR-2682-3p, hsa-miR-155-5p, hsa-miR-1305, hsa-miR-6128, hsa-miR-664a-5p, hsa-miR-4294, hsa-miR-8080, hsa-miR-3134, hsa-miR-138-5p, hsa-miR-148a-3p, hsa-miR-5003-3p, hsa-miR-642a-5p, hsa-miR-3160-3p, hsa-miR-3692-3p, hsa-miR-3179,
hsa-miR-656-3p, hsa-miR-4770, hsa-miR-106b-5p, hsa-miR-5088-5p, hsa-miR-30b-3p, hsa-miR-3175, hsa-miR-23a-3p, hsa-miR-6859-3p, hsa-miR-6818-3p, hsa-miR-548s, hsa-miR-410-3p, hsa-miR-3124-3p, hsa-miR-6780a-5p, hsa-miR-4692, hsa-miR-1231, hsa-miR-4796-3p, hsa-miR-454-5p, hsa-miR-298, hsa-miR-548ay-5p, hsa-miR-513b-5p, hsa-miR-6857-5p, hsa-miR-3192-3p, hsa-miR-6797-5p, hsa-miR-519b-3p, hsa-miR-4524a-5p,
hsa-miR-551b-5p, hsa-miR-302b-3p, hsa-miR-627-3p, hsa-miR-6763-5p, hsa-miR-629-3p, hsa-miR-6835-3p, hsa-miR-4516, hsa-let-7g-3p, hsa-miR-6508-3p, hsa-miR-6514-5p, hsa-miR-4316, hsa-miR-195-5p, hsa-miR-30a-5p, hsa-miR-487a-3p, hsa-miR-582-5p, hsa-miR-7703, hsa-miR-3675-3p, hsa-miR-6831-5p, hsa-miR-3191-5p, hsa-miR-607, hsa-miR-6770-3p, hsa-miR-541-3p, hsa-miR-6837-5p, hsa-miR-150-5p, hsa-miR-524-5p,
hsa-miR-196a-5p, hsa-miR-7107-5p, hsa-miR-1208, hsa-miR-485-5p, hsa-miR-4638-5p, hsa-miR-3145-3p, hsa-miR-373-3p, hsa-miR-5190, hsa-miR-6507-5p, hsa-miR-8055, hsa-miR-7850-5p, hsa-miR-6832-3p, hsa-miR-6780b-5p, hsa-miR-451b, hsa-miR-4742-5p, hsa-miR-4794, hsa-miR-1200, hsa-miR-519a-3p, hsa-miR-500b-3p, hsa-miR-3126-5p, hsa-miR-4524a-3p, hsa-miR-5571-5p, hsa-miR-548b-5p, hsa-miR-4478, hsa-miR-6756-3p,
hsa-miR-1470, hsa-miR-4500, hsa-let-7c-5p, hsa-miR-1226-3p, hsa-miR-454-3p, hsa-miR-6799-5p, hsa-miR-4435, hsa-miR-7152-5p, hsa-miR-3692-5p, hsa-miR-1262, hsa-miR-632, hsa-miR-367-3p, hsa-miR-6849-3p, hsa-miR-615-3p, hsa-miR-8079, hsa-miR-10b-5p, hsa-miR-4277, hsa-miR-3194-3p, hsa-miR-577, hsa-miR-765, hsa-miR-5192, hsa-miR-5688, hsa-miR-4445-5p, hsa-miR-511-5p, hsa-miR-4659a-3p,
hsa-miR-548am-5p, hsa-miR-4297, hsa-miR-6878-3p, hsa-miR-154-3p, hsa-miR-3689c, hsa-miR-494-3p, hsa-miR-4686, hsa-miR-3672, hsa-miR-181a-5p, hsa-miR-6787-3p, hsa-miR-6839-5p, hsa-miR-518a-3p, hsa-miR-877-3p, hsa-miR-3609, hsa-miR-3182, hsa-miR-181b-2-3p, hsa-miR-103a-3p, hsa-miR-6758-3p, hsa-miR-6887-3p, hsa-miR-26a-2-3p, hsa-miR-4680-5p, hsa-miR-205-3p, hsa-miR-2909, hsa-miR-5585-3p, hsa-miR-4458,
hsa-miR-17-3p, hsa-miR-4286, hsa-miR-4438, hsa-miR-5000-5p, hsa-miR-1264, hsa-miR-122-5p, hsa-miR-4446-5p, hsa-miR-3616-5p, hsa-miR-497-5p, hsa-miR-665, hsa-miR-6777-3p, hsa-miR-1273h-5p, hsa-miR-100-3p, hsa-miR-29c-3p, hsa-miR-766-3p, hsa-miR-6888-3p, hsa-miR-588, hsa-miR-6740-3p, hsa-miR-6499-3p, hsa-miR-6785-5p, hsa-miR-759, hsa-miR-302a-3p, hsa-miR-6079, hsa-miR-9-3p, hsa-miR-2117,
hsa-miR-181d-3p, hsa-miR-6739-3p, hsa-miR-1267, hsa-miR-4667-3p, hsa-miR-34b-3p, hsa-miR-203a-3p, hsa-miR-6715b-3p, hsa-miR-6789-3p, hsa-miR-378a-3p, hsa-miR-548w, hsa-miR-6745, hsa-miR-507, hsa-miR-374a-5p, hsa-miR-148b-3p, hsa-miR-450a-1-3p, hsa-miR-455-3p, hsa-miR-2278, hsa-miR-4793-3p, hsa-miR-3139, hsa-miR-6728-3p, hsa-miR-6770-5p, hsa-miR-1269a, hsa-miR-192-5p, hsa-miR-26b-3p, hsa-miR-449b-5p,
hsa-miR-3164, hsa-miR-7111-3p, hsa-miR-372-3p, hsa-miR-30d-5p, hsa-miR-5089-5p, hsa-miR-548a-5p, hsa-miR-3924, hsa-miR-618, hsa-miR-6779-5p, hsa-miR-4447, hsa-miR-125b-5p, hsa-miR-6795-5p, hsa-miR-6788-5p, hsa-miR-6835-5p, hsa-miR-6867-5p, hsa-miR-519d-3p, hsa-miR-548d-3p, hsa-miR-9-5p, hsa-miR-1250-3p, hsa-miR-30c-1-3p, hsa-miR-4252, hsa-miR-140-3p, hsa-miR-4433a-3p, hsa-miR-6821-3p, hsa-miR-7-2-3p,
hsa-miR-3065-5p, hsa-miR-376a-3p, hsa-miR-605-5p, hsa-miR-215-5p, hsa-miR-4487, hsa-miR-448, hsa-miR-106a-3p, hsa-miR-6831-3p, hsa-miR-4539, hsa-miR-936, hsa-miR-4428, hsa-miR-20b-5p, hsa-miR-548bb-3p, hsa-miR-103a-2-5p, hsa-miR-146a-5p, hsa-miR-5189-5p, hsa-miR-4768-3p, hsa-miR-1908-3p, hsa-miR-1255a, hsa-miR-4293, hsa-miR-3667-5p, hsa-miR-369-3p, hsa-miR-6516-5p, hsa-miR-874-5p, hsa-miR-3688-3p,
hsa-miR-30c-2-3p, hsa-miR-592, hsa-miR-6878-5p, hsa-miR-208b-5p, hsa-miR-6501-5p, hsa-miR-3150b-3p, hsa-miR-4315, hsa-miR-98-5p, hsa-miR-1183, hsa-miR-6778-3p, hsa-miR-1277-5p, hsa-miR-4424, hsa-miR-5193, hsa-miR-29b-3p, hsa-miR-4292, hsa-miR-302e, hsa-miR-130b-3p, hsa-miR-135b-3p, hsa-miR-211-5p, hsa-miR-548l, hsa-miR-6758-5p, hsa-miR-329-3p, hsa-miR-3936, hsa-miR-4662b, hsa-miR-5693,
hsa-miR-8063, hsa-miR-4729, hsa-miR-548h-5p, hsa-miR-7851-3p, hsa-miR-6806-3p, hsa-miR-6875-3p, hsa-miR-4632-3p, hsa-miR-5088-3p, hsa-miR-92a-3p, hsa-miR-3679-3p, hsa-miR-6817-3p, hsa-miR-548j-5p, hsa-miR-1236-3p, hsa-miR-548c-5p, hsa-miR-2116-5p, hsa-miR-520f-3p, hsa-miR-186-3p, hsa-miR-6515-3p, hsa-miR-643, hsa-miR-4728-5p, hsa-miR-29a-5p, hsa-miR-302c-3p, hsa-miR-8054, hsa-miR-5590-3p, hsa-miR-27a-3p,
hsa-miR-3976, hsa-miR-371a-5p, hsa-miR-6818-5p, hsa-miR-320a-3p, hsa-miR-504-3p, hsa-miR-6744-3p, hsa-miR-548m, hsa-miR-6765-3p, hsa-miR-6077, hsa-miR-1914-5p, hsa-miR-126-3p, hsa-miR-125b-1-3p, hsa-miR-2276-5p, hsa-miR-371b-3p, hsa-miR-6883-3p, hsa-miR-4326, hsa-miR-29a-3p, hsa-miR-4288, hsa-miR-4483, hsa-miR-6891-3p, hsa-miR-4712-3p, hsa-miR-22-5p, hsa-miR-6800-3p, hsa-miR-6895-3p, hsa-miR-132-3p,
hsa-miR-22-3p, hsa-miR-6786-5p, hsa-miR-181c-5p, hsa-miR-4270, hsa-miR-3148, hsa-miR-4301, hsa-miR-1294, hsa-miR-6741-5p, hsa-miR-1268b, hsa-miR-1248, hsa-miR-548k, hsa-miR-3187-3p, hsa-miR-223-3p, hsa-miR-4665-5p, hsa-miR-3074-5p, hsa-miR-6742-3p, hsa-miR-411-5p, hsa-miR-519e-5p, hsa-miR-6766-5p, hsa-miR-6071, hsa-miR-152-5p, hsa-miR-1299, hsa-miR-515-3p, hsa-miR-190a-3p, hsa-miR-4716-3p,
hsa-miR-1276, hsa-miR-324-3p, hsa-miR-144-3p, hsa-miR-942-5p, hsa-miR-1306-3p, hsa-miR-3691-3p, hsa-miR-6781-3p, hsa-miR-4454, hsa-miR-33b-5p, hsa-miR-7152-3p, hsa-miR-3919, hsa-miR-6860, hsa-miR-6514-3p, hsa-miR-3678-3p, hsa-miR-6882-3p, hsa-miR-5579-3p, hsa-miR-3126-3p, hsa-miR-4789-3p, hsa-miR-520d-5p, hsa-miR-4745-5p, hsa-miR-4308, hsa-miR-1976, hsa-miR-6786-3p, hsa-miR-3119, hsa-miR-499a-3p,
hsa-miR-1307-3p, hsa-miR-6729-3p, hsa-miR-4675, hsa-miR-5011-5p, hsa-miR-6888-5p, hsa-miR-1468-3p, hsa-miR-5589-5p, hsa-miR-4689, hsa-miR-4639-3p, hsa-miR-3065-3p, hsa-miR-139-5p, hsa-miR-6838-5p, hsa-miR-3157-5p, hsa-miR-764, hsa-miR-4467, hsa-miR-767-5p, hsa-miR-19a-3p, hsa-miR-508-5p, hsa-miR-92b-3p

microRNA set: chemotaxis (GO:0006935)
